Organism: Homo sapiens
Source: DSigDB
Evidence: ChEMBL activity

Targets (3):
- ALDH1A1 (aldehyde dehydrogenase 1 family member A1): Potency 19952.6 nM
- CYP3A4 (cytochrome P450 family 3 subfamily A member 4): Potency 3981.1 nM
- THRB (thyroid hormone receptor beta): Potency 25118.9 nM; Potency 31622.8 nM; Potency 14125.4 nM; Potency 3981.1 nM

Compound: METHYL PARATHION
